Organism: Homo sapiens
Source: Enrichr library Rummagene transcription factors
Set type: gene sets mined from supplementary tables of open-access papers
Resource: https://rummagene.com/

Genes (188):
SETD5 TATDN3 SEMA3B ABCF2 RET SLC33A2 PRR23B PEX3 LTBP4 PPAN-P2RY11 DNAJC5 MED9 TMEM216 HOOK2 PIK3C2A C3 EIF2AK4 NAT10 OSBPL8 TDRD9 WDR70 KAT7 F7 NIBAN2 RNFT2
PRKY TNNC1 CEBPE ZBTB1 INTS4 CARS1 MYO1G AZIN1 MCIDAS ZP3 EMC10 TTC39A PPAN CXCR5 THBD RXRB NUDC KDM6B FAM3B DUSP28 MLLT1 P4HA1 DHPS CCDC28B ADIPOQ
CLEC4D OGG1 TFEB TMEM53 CNPY3 OR51E1 GATA5 FBXO34 RAB20 GALNT10 UGT1A9 DPP3 ATF3 ZFP14 MRPS11 FYCO1 SIL1 HES5 COMMD4 ANKRD40 SPATC1 CHRNA9 PCK1 PRR23A TIMM8B
ZNF174 KLHL23 SERPINA3 PRR23C PLEKHM1 C1QTNF4 TBX21 CKS2 UGT1A10 BUD31 MAP10 FFAR4 TAF1B TMED7 SLC35A4 BAHD1 SLC25A25 STAT6 SSH3 CD28 TUBA1C SMARCC2 PHKG1 TNFAIP6 APOBEC1
CD9 MRGPRX2 RABIF NQO2 BCL2L13 ZNF420 ATP2B1 ECSCR SLC6A18 RCHY1 SLC16A10 CCL2 PDIA4 TP53INP2 AKR1D1 ARF5 GGA3 NKD2 ABCF2-H2BK1 DCAF15 GCNT1 BIN1 TRIM56 SRFBP1 CANT1
PPP1R14B MTMR11 ITPRIPL1 TRIR FOXL2 AMD1 COX15 SGTB RBKS DTL ENY2 LZTFL1 EVA1B SNX22 MMP8 PTPRF GPSM1 ARMC1 RIOK2 IL3 UGT1A7 FMNL1 GNB3 TREM2 AGER
CTNNBIP1 RRP1 TSPO VWF IFT20 NFAT5 FANCL POLDIP3 HTRA2 MRGPRX3 PTGES PRKX CDH23 CFAP57 CBX1 UGT1A8 ISLR2 LONRF3 GPC3 CREG2 HAAO TMED7-TICAM2 PIWIL4 STXBP6 ANXA3
MXRA7 USP27X IKZF1 MAPRE3 PXYLP1 NDST1 GSDMA IFT38 HMGB2 NOS2 LIME1 SDCBP RPN1

Set: PMC9170563-12885 2022 9665 MOESM3 ESM.docx-0-Candidata Target Genes Of CEBPB 6 CEBPB
Study: PMC9170563
